Organism: Mus musculus
Source: miEAA, miRPathDB GO Biological process mature

microRNAs (12):
mmu-miR-135a-5p, mmu-miR-135b-5p, mmu-miR-23a-3p, mmu-miR-23b-3p, mmu-miR-34a-5p, mmu-miR-34c-5p, mmu-miR-449a-5p, mmu-miR-449b, mmu-miR-449c-5p, mmu-miR-511-5p, mmu-miR-532-5p, mmu-miR-582-5p

microRNA set: protein import into nucleus
